mmu-miR-7225-5p
Mus musculus, DIANA-TarBase v9

Targets supported by HITS-CLIP (3):
- Pbk (PDZ binding kinase)
- Lsm14a (LSM14A mRNA processing body assembly factor)
- Egln3 (egl-9 family hypoxia-inducible factor 3)
